# X-linked mental retardation Gustavson type

Organism: Xenopus tropicalis
Source: Alliance of Genome Resources disease annotations
Evidence codes: IEA electronic annotation

A syndromic X-linked intellectual disability that is characterized by intrauterine growth retardation, microcephaly, hypotonia, and severe global developmental delay, usually resulting in death in infancy or early childhood that has material basis in hemizygous mutation in the RBMX gene on chromosome Xq26.

Associated genes (1):
- rbmx (RNA binding motif protein X-linked): implicated via orthology, IEA based on RBMX (Hsa)

Identifier: DOID:0081123
Synonyms: GUST; Gustavson syndrome; Gustavson type of X-linked syndromic intellectual developmental disorder; intellectual developmental disorder with optic atrophy, deafness, and seizures; intellectual developmental disorder, X-linked syndromic, Gustavson type; Mental retardation with optic atrophy, deafness, and seizures
Parent terms: is a syndromic X-linked intellectual disability; is a visual epilepsy; is a optic atrophy; is a Deafness
